microRNA set: positive regulation of long-term neuronal synaptic plasticity
Species: Homo sapiens
Database: miEAA, miRPathDB GO Biological process mature

microRNAs (3):
hsa-miR-129-1-3p, hsa-miR-129-2-3p, hsa-miR-218-5p
